# posterior paraventricular nucleus

Organism: Mus musculus
Source: Enrichr library Allen Brain Atlas
Set type: genes expressed above or below the brain average in a brain structure
Resource: http://www.brain-map.org/

Up-regulated or higher (301):
1700024G13Rik, Abhd12b, Abhd16b, Acsl3, Actr8, Adam21, Adamts13, Adgra1, Adra2b, Agfg1, Ak7, Akr7a5, Aldh4a1, Aldoc, Amigo2, Amotl1, Anapc7, Ankrd23, Ankrd34c, Ano1, Ap2a2, Apcs, APOBEC3B, Arl4a, Atp13a5,
Avpi1, Axin2, Bdh2, Bdnf, C11ORF87, C15ORF26, C17ORF80, C17ORF98, C1ORF189, C20ORF96, C22ORF23, C2ORF88, C9ORF117, C9ORF142, C9ORF50, Ca9, Cachd1, Cacnb2, Calb2, Camk2d, Capsl, Cbln2, Cbln4, Ccar1, Ccndbp1,
Cd63, Cdhr4, Cebpg, Cemip2, Cenpi, Cfap100, Chrna3, Chrnb2, Chrnb3, Chst10, CLEC18B, Clmn, Cmtm7, Cnn2, Cntnap3, Col12a1, Col15a1, Colgalt1, Commd9, Cpne7, Cpsf1, Cr1l, Crb1, Creg1, Cspp1,
Ctnnb1, Ctnnbip1, Cubn, Cxcl5, Dcdc5, Ddah1, Dipk1c, Dnai3, Dnajb13, Dnajc6, Dnase1, Dpysl5, Dynlrb2, Dynlt4, Enkur, Epha1, Ero1b, Esyt2, Exosc5, Fabp1, Fads1, Fam20a, Fasn, Fgf16, Fgf7,
Fign, Foxj1, Frmpd2, Fryl, Fut7, Fzd5, Gabbr1, Gabbr2, Gabra4, Galk2, Gbx1, Gbx2, Rgs16, Gdpd2, Gk5, Glce, Glra3, Gng3, Gpr151, Gpr153, Gpr4, Grid2ip, Grm2, Gss, Gsto2,
Haus1, Hexd, Hjv, Hmcn1, Hook1, Hpse2, Hrh3, Ifitm3, Ikzf4, Ilk, Inhbe, Inpp4b, Inpp5a, Insl6, Ints8, Jpt2, Kcnh8, Kcnj12, Kctd8, Kitl, Klk10, Klk14, Krt71, L1cam, Lamc3,
Larp7, Lef1, Lefty2, Lhfpl2, Lhfpl3, Lrfn5, Lrrc3b, Lrrc55, Lrrc8b, Lrtm2, Ltbp1, Lypd6, Lypd6b, Mad2l2, Maob, Map3k6, Mapt, Mast1, Mcub, Megf11, Meig1, Mettl27, Mgat4a, Mlycd, Morf4l1,
Morn4, Mxd1, Mzf1, Nadk, Ndc80, Necab3, Nhlh2, Nkd1, Notch4, Npr1, Npy2r, Nt5dc3, Ntng1, Nudt18, Nxph1, Odad1, Odad2, Oprm1, Or2ag1, Or4c3, Osbpl5, Otos, Oxr1, Oxsr1, Pamr1,
Patl2, Pde6c, Pggt1b, Pgk2, Plekhg1, Pltp, Ppil6, Prdx4, Prkcq, Prox1, Ptpn3, Ptpn4, Ramp3, Rasl11a, Rcn1, Rest, Retreg1, Rfwd3, Rgma, Rims2, Ring1, Robo1, Rora, Rpl10, Rsbn1l,
Rspo4, Rusc2, Sav1, Scgn, Scrn1, Sdc2, Sdk2, Septin10, SERPINB4, Sertad4, Sfxn1, Sh3d19, Shc3, Shisa9, Shisal1, Sidt2, Slc10a5, Slc18a3, Slc25a37, Slc26a9, Slc29a1, Slc5a9, Slitrk6, Sntb1, Snx29,
Snx31, Snx33, Spata18, Spdef, Spg21, Spg7, Spock1, Spp2, Spsb3, Srgap1, Stard6, Stk33, Stx5a, Susd3, Tac2, Tacc3, Taf1, Tbck, Tcf7l2, Polk, Tent5d, Tgfb2, Th, Timp2, Timp3,
Tlcd4, Tln2, Tm4sf20, Tmem150a, Tmem176b, Tmem190, Tmem87b, Tnc, Tox, Tox3, Tph1, Tspan4, Ttc19, Ttll6, Ttll8, Ubap2, Ube2e3, Vwa3a, Wfikkn2, Wnt4, Wwp2, Xylt2, Zdhhc22, Zfp423, Zmat4,
ZNF384

Down-regulated or lower (300):
Abcc1, Acer3, Actrt2, Adam11, Adcy3, Adra2a, Adrb2, Afp, Agfg2, Agrp, Apoa2, Arpc2, Arpp19, Atg10, Atg2a, Atp2a3, Atp6v1b1, Bach1, Bcl7b, Bcr, Bola3, Brix1, C16ORF78, C17ORF59, C19ORF40,
C1ORF177, C1ORF68, C20ORF24, C21ORF91, C2ORF47, C8a, C8ORF33, Cby2, Ccdc106, Cckbr, Ccr1, Ccr7, Cd302, Cd4, Cdc20, Cdh26, Ceacam1, Cenpq, Cep57l1, Chrac1, Chst15, Cimip2b, Cisd3, Clip4, Cln8,
Cmtm3, Cndp2, Cntf, Col14a1, Col23a1, Cpa2, Cplx4, Cpn2, Crbn, Creg2, Crh, Crispld2, Crtap, Crygb, CST9L, Scp2, Ctse, Cxcr3, Dapl1, Dbf4, Dcun1d3, Ddx46, Dele1, Dgkk, Dkkl1,
Dmrta1, Gpt, Dpf2, Dram2, Dse, Dtx3l, Duoxa1, Dvl2, Edn3, Ednrb, Ei24, Eif3b, Elmod1, Ermp1, Etv3, Evc2, Fabp12, Fam78a, Fam89b, Fam98a, Fanca, Fbxl18, Fbxo2, Fbxo30, Fgf20,
Fhl5, Fkbp14, Foxb1, Fuz, Gad1, Galnt11, Ganc, Garin1b, Gdnf, Ggt6, Gltpd2, Grpel2, Gstm5, Guca1a, Guca2a, Hao1, Hbp1, Hemk2, Hes6, Hhipl1, Hmg20b, Hmox1, Hnf1b, Hs3st3a1, Hspa14,
Htra1, Igf2bp2, Igf2bp3, Il11ra1, Il17rd, Ints6l, Irak3, Itih2, Itih4, Itm2a, Itprid1, Jrk, Kcna10, Kif2b, Kif9, Kifc1, Krt7, Las1l, Lefty1, Lenep, Lgals2, Lipi, LOC100505478, LOC728637, Lrrc26,
Lrrc8e, Lsm4, Ltbp2, Lxn, Lysmd2, Mapre1, Mat1a, Meis2, Metrnl, Mlec, Mmp19, Mob1b, Mppe1, Ms4a1, Mtf1, Mtmr9, Muc6, Myo1f, Mzt1, Ncstn, Ndufa8, Nek11, Nfkbib, Niban1, Nqo2,
Nr1i3, Odf4, Olfml2b, Omd, Or51d1, Or51f2, Or5a1, Osbpl6, Otud6b, P2ry2, Pabpc4, Pdcd11, Pfn4, Pgm5, Phtf1, Pin4, Poc5, Pofut1, Pon2, Ppil4, Prelid3a, Prkci, Rax, Prr16, Prss22,
Qpct, Rab3d, Rapgef4, Rasl11b, Robo4, Rpa3, Rps20, Rrp36, Rundc1, Ryk, Sall1, Scamp2, SERHL2, Sertad1, Sftpd, Shkbp1, Sigmar1, Sipa1l1, Skic3, Slc16a14, Slc19a3, Slc25a47, Slc28a2, Slc32a1, Slc35b2,
Slc45a3, Slc6a15, Slc7a14, Slc7a2, Snrnp27, Snrpb2, Sost, Spata21, Srd5a2, Ssbp2, Ssh1, Stab2, Stn1, Supt7l, Syap1, Taf5, TAS2R4, Tcerg1l, Tcirg1, Tdo2, Tgfbr3, Tgm1, Tgm5, Thap12, Thap7,
Thbs1, Thg1l, Thrsp, Tmco5a, Tmem101, Tmem134, Tmem135, Tmem140, Tmem143, Tmem14c, Tmem205, Tmem213, Tmem218, Tmem65, Tnfaip3, Tnfaip8l2, Tnfrsf12a, Tnni3k, Trh, Trim36, Trim42, Trim54, TRIM6-TRIM34, Tsc22d2, Tsfm,
Tst, Ttl, Twf1, Txnl4a, Tyw1, Uba1, Ubac1, Ubxn4, Unc93a, Vamp4, Vma12, Blm, Wdr62, Xaf1, Yrdc, Zbtb35, Zc3hc1, Zcwpw2, Zfp24, Zfp691, Zfp711, Zik1, Zmynd10, ZNF184, ZNF567
